Organism: Saccharomyces cerevisiae S288C
Source: Gene Ontology annotations
Aspect: molecular function
Evidence codes: IBA biological aspect of ancestor

Genes annotated directly (1):
- MUD2 (Mud2p): enables, IBA

Further genes annotated to more specific terms (4):
- SMX3 (mRNA splicing protein SMX3)
- MPP6 (Mpp6p)
- RRP5 (Rrp5p)
- PUB1 (Pub1p)

GO term: poly-pyrimidine tract binding
Binding to a stretch of pyrimidines (cytosine or uracil) in an RNA molecule.
Identifier: GO:0008187
Parent terms: is a single-stranded RNA binding
Child terms with annotated genes: poly(U) RNA binding (4)
